felbamate
Homo sapiens, DSigDB

Evidence: PubChem bioassay activity

Targets (2):
- DRD1 (dopamine receptor D1)
- CYP2D6 (cytochrome P450 family 2 subfamily D member 6 (gene/pseudogene)): Potency 0.7943 uM
